GO term: glutamyl-tRNA(Gln) amidotransferase complex
Species: Caenorhabditis elegans
Database: Gene Ontology annotations
Description: A protein complex that possesses glutamyl-tRNA(Gln) amidotransferase activity, and therefore creates Gln-tRNA by amidating Glu-tRNA; usually composed of 3 subunits: A, B, and C. Note that the C subunit may not be required in all organisms.
Identifier: GO:0030956
Parent terms: is a intracellular protein-containing complex; is a catalytic complex
Aspect: cellular component
Evidence codes: IBA biological aspect of ancestor; IEA electronic annotation

Genes annotated directly (3):
- C39B5.6 (Glutamyl-tRNA(Gln) amidotransferase subunit B, mitochondrial): part of, IBA; IEA
- Y41D4A.6 (Amidase domain-containing protein;Glutamyl-tRNA(Gln) amidotransferase subunit A, mitochondrial): part of, IEA; IBA
- Y66D12A.7 (Glutamyl-tRNA(Gln) amidotransferase subunit C, mitochondrial): part of, IBA; IEA
